Disease: maturity-onset diabetes of the young type 8
Species: Caenorhabditis elegans
Database: Alliance of Genome Resources disease annotations
Description: A maturity-onset diabetes of the young that has material basis in frameshift deletions in the variable number of tandem repeats of the CEL gene om chromosome 9q34.13.
Identifier: DOID:0111105
Synonyms: CEL-RELATED DISORDER; diabetes and pancreatic exocrine; diabetes and pancreatic exocrine dysfunction; Diabetes-Pancreatic Exocrine Dysfunction Syndrome; DPED; maturity-onset diabetes of the young type 8 with exocrine dysfunction
Parent terms: is a maturity-onset diabetes of the young
Evidence codes: IEA electronic annotation

Associated genes (1):
- cest-35.2 (Carboxylic ester hydrolase): implicated via orthology, IEA based on CEL (Hsa)
